Chromosome 11
Sus scrofa, miEAA, miRBase Chromosomes precursor

microRNAs (9):
- ssc-mir-17
- ssc-mir-19a
- ssc-mir-7144
- ssc-mir-18a
- ssc-mir-9803
- ssc-mir-19b-1
- ssc-mir-92a-1
- ssc-mir-20a
- ssc-mir-9814
